Organism: Homo sapiens
Source: Enrichr library Rummagene transcription factors
Set type: gene sets mined from supplementary tables of open-access papers
Resource: https://rummagene.com/

Genes (254):
AAAS, ABHD18, ABHD2, ACTB, ACTR2, AFF4, AGAP1, AGPAT4, AK2, AKIRIN1, AKIRIN2, ALDOA, ALKBH5, ANAPC5, ANKRD10, AP1S1, APH1A, APLP2, ARHGDIA, ASXL2, ATM, ATP5F1D, ATP6V1A, BAG6, BANF1,
BBLN, BOD1L1, BRD2, BSG, CA8, CALM3, CANX, CASP2, CCDC124, CCNL1, CDK10, CDK16, CFL1, CFLAR, CHCHD10, CHD4, CLN8, CLPTM1, CLU, CNN3, CNOT3, COPE, COPG2, CRKL, CRTAP,
CSNK1A1, CSNK1G2, CST3, CUL4A, CXCR4, CYB5R3, CYBA, DAZAP2, DCAF7, DCUN1D1, DCXR, DDX11, DDX11L8, DDX12P, DDX17, DDX3X, DFFA, DHCR7, DIPK1B, DLG1, DNAJC14, DRAP1, EEF1A2, EIF2S3, EIF2S3B,
EIF4A1, EIF4B, EIF5A, EIF5AL1, EMP2, ENO2, EPHX1, EPOR, EXT1, EYA4, EZR, FASN, FKBP14, FKBP1A, FKBP1C, FLNA, FSCN1, FXYD5, G2E3, GAL, GALK1, GALNT16, GAMT, GATD3, GINS4,
GJC1, GLUL, GLYR1, GNAL, GNG4, GNL3L, GRB2, GTF3A, HEATR3, HGS, HINT3, HM13, HMGCS1, HNRNPL, HSPB1, IGFBP2, ILF3, INSIG1, ISYNA1, ITPR2, JAG2, LGALS3BP, LIX1L, LLPH, LPGAT1,
LRPPRC, LRRC37A, LRRC37A2, LRRC37A3, LRRC37B, LRRFIP1, LSM11, LSM12, LY6E, MARCKS, MARCKSL1, MAVS, MAZ, MCL1, MCRIP2, MEGF8, METTL16, MFN2, MRPL2, MRPL4, MRPS5, NDRG3, NME4, NUCB1, NUP188,
NUP43, NUP58, PARG, PBX2, PCBP2, PDIA4, PDLIM5, PDLIM7, PDP2, PDPN, PFN1, PHACTR2, PIK3C2A, PIP5K1A, PKM, POLDIP3, POLH, POLR2E, POLR2J, POLR2J2, POLR2J3, PPIB, PPM1J, PPM1K, PPP4C,
PRDX6, PRKCSH, PRR14, PSPC1, PTBP1, PTPRF, QPRT, RABL6, RAC3, RBM17, RBM5, RHOB, RHOBTB3, RIF1, RUFY2, S100A11, SAFB, SCAMP1, SCAMP4, SCD, SDE2, SELENOI, SELENOM, SETD5, SGPP2,
SH3GLB2, SLC7A1, SMARCC1, SNX12, SNX27, SP1, SRRM1, SRSF11, SS18, STBD1, STX16, SUDS3, SUGP2, SYDE2, TAF10, TAF1B, TAGLN2, TFAP2A, TFDP1, TFDP3, TGFB1, THRAP3, TM9SF4, TMEM259, TMPO,
TNFRSF10A, TNFRSF10B, TNFRSF10C, TNFRSF10D, TOMM22, TP53BP1, TPM4, TPP1, TRABD, TRAPPC1, TUBB2A, U2AF1, UBE2G2, UBE2M, UBXN4, USP9X, VHL, WDR1, WDR59, WSB1, YIF1B, YWHAE, YWHAZ, ZKSCAN1, ZMAT3,
ZNF207, ZNF580, ZNF638, ZNF652

Gene list: PMC3355086-pgen.1002728.s003.xlsx-Tabelle1-HEY1 Upregulated HEY1
Study: PMC3355086
